# channel activity (GO:0015267)

Organism: Caenorhabditis elegans
Source: WormEnrichr library Coexpression Predicted GO Molecular Function 2018
Set type: genes predicted for the term from their co-expression with genes already linked to it

Genes (150):
aat-6, abhd-3.2, AC3.5, acl-7, acox-1.4, acox-1.5, ads-1, aldo-1, alh-1, alh-6, amt-4, anmt-2, apy-1, asah-1, asb-2, asg-2, asm-2, asp-1, asp-2, asp-3, asp-5, asp-6, B0303.11, bcat-1, best-14,
best-7, C14H10.3, C18B2.5, C26B9.5, C31H5.6, C38H2.2, C46G7.1, cah-4, ceeh-2, cept-1, cest-13, cpna-1, cpr-1, cpr-4, cpr-5, cpz-2, csq-1, ctl-2, ctsa-1.1, ctsa-1.2, ctsa-2, ctsa-3.1, cyn-1, cyp-33C7, cyp-33C9,
cyp-33E1, daf-22, dhs-3, ech-7, elo-1, elo-2, elo-5, elo-6, endu-2, eppl-1, exc-15, F19C7.2, F32H5.1, F35C8.5, F56F10.1, fard-1, fat-2, fat-3, fat-4, fat-6, fshr-1, fut-1, gba-1, gba-4, gcp-2.1,
gcst-1, ges-1, glc-1, gldc-1, glt-1, got-1.2, gst-36, gta-1, haao-1, haf-4, haf-9, hmit-1.3, hpd-1, inx-15, inx-16, ipgm-1, K07E3.4, K12H4.7, klo-1, lgmn-1, lipl-5, ltah-1.2, mct-3, mct-4, mdh-1,
mop-25.1, mpk-2, mxl-3, nhx-2, nhx-8, nkb-3, nlp-40, oatr-1, osm-11, pbo-4, pcp-1, pcp-3, pfn-2, pgp-3, pmt-1, R07E3.1, R09F10.1, rhr-1, rpl-13, rpl-35, rps-14, rps-5, saeg-1, sek-4, slc-36.2,
sma-10, spl-1, spp-1, spp-5, sulp-7, swt-1, tba-4, tba-7, tpi-1, trak-1, ubq-2, ugt-17, vha-11, vha-16, vha-4, vha-6, Y105C5A.24, Y32F6A.4, Y32F6A.5, Y47G6A.5, Y7A5A.1, zip-3, zipt-2.1, ZK550.6, zyx-1
